Factor: Hira (histone cell cycle regulator)
Species: Mus musculus
Database: ChIP-Atlas target genes
Method: ChIP-seq peaks within 5 kb of the transcription start site, averaged over public experiments; at most 1,000 genes are listed

Genes ranked by mean peak score (67):
- Tcstv3 (2 cell stage variable group member 3)
- Cldn34d (claudin 34D)
- Brox (BRO1 domain and CAAX motif containing)
- Aida (axin interactor, dorsalization associated)
- Abhd6 (abhydrolase domain containing 6)
- Or6c213 (olfactory receptor family 6 subfamily C member 213)
- Asmt (acetylserotonin O-methyltransferase)
- Sspn (sarcospan)
- Crebzf (CREB/ATF bZIP transcription factor)
- Kpna1 (karyopherin subunit alpha 1)
- Tmem125 (transmembrane protein 125)
- Cbr3 (carbonyl reductase 3)
- Vmn2r102 (vomeronasal 2, receptor 102)
- Oasl1 (2'-5' oligoadenylate synthetase-like 1)
- Tex53 (testis expressed 53)
- Il31ra (interleukin 31 receptor A)
- Znhit1 (zinc finger, HIT domain containing 1)
- Zfp263 (zinc finger protein 263)
- Plod3 (procollagen-lysine, 2-oxoglutarate 5-dioxygenase 3)
- Cdh12 (cadherin 12)
- Vmn2r4 (vomeronasal 2, receptor 4)
- Rtkn (rhotekin)
- Lypd11 (Ly6/PLAUR domain containing 11)
- Plekhg1 (pleckstrin homology and RhoGEF domain containing G1)
- Cdrt4 (CMT1A duplicated region transcript 4)
- Wwox (WW domain-containing oxidoreductase)
- Nkap (NFKB activating protein)
- Taar7a (trace amine-associated receptor 7A)
- Taar6 (trace amine-associated receptor 6)
- Copz1 (coatomer protein complex, subunit zeta 1)
- Csf2ra (colony stimulating factor 2 receptor, alpha, low-affinity (granulocyte-macrophage))
- Bbs2 (Bardet-Biedl syndrome 2)
- Zfp143 (zinc finger protein 143)
- Commd8 (COMM domain containing 8)
- Ankar (ankyrin and armadillo repeat containing)
- Xrcc1 (X-ray repair complementing 1)
- Pinlyp (phospholipase A2 inhibitor and LY6/PLAUR domain containing)
- Esr1 (estrogen receptor 1 (alpha))
- Awat2 (acyl-CoA wax alcohol acyltransferase 2)
- Scart1 (scavenger receptor family member expressed on T cells 1)
- Morc2a (microrchidia 2A)
- Dchs2 (dachsous cadherin related 2)
- Trim50 (tripartite motif-containing 50)
- Zfp991 (zinc finger protein 991)
- Zrsr2-ps1 (zinc finger (CCCH type), RNA binding motif and serine/arginine rich 2, pseudogene 1)
- Commd1 (COMM domain containing 1)
- Klrb1b (killer cell lectin-like receptor subfamily B member 1B)
- Aadacl2fm1 (AADACL2 family member 1)
- Cfh (complement component factor h)
- Ifna13 (interferon alpha 13)
- Vmn1r225 (vomeronasal 1 receptor 225)
- Duxf4 (double homeobox family member 4)
- Greb1 (gene regulated by estrogen in breast cancer protein)
- Hdlbp (high density lipoprotein (HDL) binding protein)
- Zfp148 (zinc finger protein 148)
- Gm1553 (predicted gene 1553)
- Hecw1 (HECT, C2 and WW domain containing E3 ubiquitin protein ligase 1)
- Abcg2 (ATP binding cassette subfamily G member 2 (Junior blood group))
- Speer4e2 (spermatogenesis associated glutamate (E)-rich protein 4E2)
- Cdc20 (cell division cycle 20)
- Vmn1r2 (vomeronasal 1 receptor 2)
- Plpp6 (phospholipid phosphatase 6)
- Spata6l (spermatogenesis associated 6 like)
- Ttpal (tocopherol (alpha) transfer protein-like)
- Ercc6 (excision repair cross-complementing rodent repair deficiency, complementation group 6)
- Cldn34-ps (claudin 34, pseudogene)
- Mpp7 (membrane protein, palmitoylated 7 (MAGUK p55 subfamily member 7))
